cellular component assembly
Homo sapiens, miEAA, miRPathDB GO Biological process mature

microRNAs (68):
- hsa-let-7b-5p
- hsa-miR-1-3p
- hsa-miR-100-5p
- hsa-miR-103a-3p
- hsa-miR-107
- hsa-miR-1226-3p
- hsa-miR-125b-1-3p
- hsa-miR-138-5p
- hsa-miR-146a-5p
- hsa-miR-148a-3p
- hsa-miR-149-5p
- hsa-miR-152-3p
- hsa-miR-155-5p
- hsa-miR-16-5p
- hsa-miR-17-5p
- hsa-miR-182-5p
- hsa-miR-18a-3p
- hsa-miR-18a-5p
- hsa-miR-193b-3p
- hsa-miR-199a-5p
- hsa-miR-19a-3p
- hsa-miR-200a-3p
- hsa-miR-200b-3p
- hsa-miR-200c-3p
- hsa-miR-203a-3p
- hsa-miR-205-5p
- hsa-miR-206
- hsa-miR-21-5p
- hsa-miR-214-3p
- hsa-miR-215-5p
- hsa-miR-218-5p
- hsa-miR-22-3p
- hsa-miR-221-3p
- hsa-miR-222-3p
- hsa-miR-23a-3p
- hsa-miR-23b-3p
- hsa-miR-25-3p
- hsa-miR-296-3p
- hsa-miR-296-5p
- hsa-miR-29a-3p
- hsa-miR-29b-3p
- hsa-miR-30a-3p
- hsa-miR-30a-5p
- hsa-miR-30c-5p
- hsa-miR-324-3p
- hsa-miR-324-5p
- hsa-miR-34a-3p
- hsa-miR-34a-5p
- hsa-miR-3659
- hsa-miR-376c-3p
- hsa-miR-378a-3p
- hsa-miR-3940-5p
- hsa-miR-423-3p
- hsa-miR-429
- hsa-miR-448
- hsa-miR-4507
- hsa-miR-451a
- hsa-miR-484
- hsa-miR-493-3p
- hsa-miR-574-3p
- hsa-miR-582-5p
- hsa-miR-615-3p
- hsa-miR-652-3p
- hsa-miR-744-5p
- hsa-miR-877-3p
- hsa-miR-9-5p
- hsa-miR-92a-3p
- hsa-miR-99b-3p
